Organism: Homo sapiens
Source: Harmonizome dataset GO Biological Process Annotations 2023
Set type: biological process
Association: gene-biological process associations from curated gene annotations
Measurement: association by literature curation

Genes (1):
- ACKR3 (atypical chemokine receptor 3)

Set: oculomotor nerve development
The process whose specific outcome is the progression of the oculomotor nerve over time, from its formation to the mature structure. This motor nerve innervates all extraocular muscles except the superior oblique and the lateral rectus muscles. The superior division supplies the levator palpebrae superioris and superior rectus muscles. The inferior division supplies the medial rectus, inferior rectus and inferior oblique muscles. This nerve also innervates the striated muscles of the eyelid. Pupillary constriction and lens movement are mediated by this nerve for near vision. In the orbit the inferior division sends branches that enter the ciliary ganglion where they form functional contacts (synapses) with the ganglion cells. The ganglion cells send nerve fibers into the back of the eye where they travel to ultimately innervate the ciliary muscle and the constrictor pupillae muscle. (Gene Ontology, GO_0021557)
Link: http://amigo.geneontology.org/amigo/term/GO_0021557
